# GO0030217 t cell differentiation

Organism: Rattus norvegicus
Source: miEAA, miRWalk GO mature

microRNAs (4):
rno-miR-499-5p, rno-miR-1-3p, rno-miR-15b-5p, rno-miR-16-5p
